2-alkenal reductase (NADP+) activity (GO:0035798)
Homo sapiens, miEAA, GO Annotations indirect mature

microRNAs (1):
- hsa-miR-522-3p
